Organism: Homo sapiens
Source: Enrichr library COMPARTMENTS Curated 2025
Set type: proteins located in a subcellular compartment
Resource: https://compartments.jensenlab.org/Search

Genes (11):
- PDE6A (phosphodiesterase 6A)
- NAPEPLD (N-acyl phosphatidylethanolamine phospholipase D)
- RHOD (ras homolog family member D)
- PDE6H (phosphodiesterase 6H)
- GNAT1 (G protein subunit alpha transducin 1)
- PDE6B (phosphodiesterase 6B)
- PRCD (photoreceptor disc component)
- DHRS3 (dehydrogenase/reductase 3)
- GNAT2 (G protein subunit alpha transducin 2)
- PDE6G (phosphodiesterase 6G)
- PROM1 (prominin 1)

Set: PHOTORECEPTOR OUTER SEGMENT MEMBRANE
